# regulation of cell wall (1->3)-beta-D-glucan biosynthetic process

Organism: Candida parapsilosis CDC317
Source: Gene Ontology annotations
Aspect: biological process
Evidence codes: IEA electronic annotation

Any process that modulates the rate, frequency, or extent of the chemical reactions and pathways resulting in the formation of (1->3)-beta-D-glucans, compounds composed of glucose residues linked by (1->3)-beta-D-glucosidic bonds, found in the walls of cells.

Genes annotated directly (3):
- SAC7 (Sac7p): acts upstream of or within, IEA
- PKC1 (protein kinase C): acts upstream of or within, IEA
- FLC2 (flavin adenine dinucleotide transporter): acts upstream of or within, IEA

Further genes annotated to more specific terms (2):
RHO1, ROM2

Identifier: GO:0090334
Parent terms: is a regulation of cell wall macromolecule metabolic process; is a regulation of (1->3)-beta-D-glucan biosynthetic process; is a regulation of cell wall organization or biogenesis
Regulates: regulates cell wall (1->3)-beta-D-glucan biosynthetic process
Child terms with annotated genes: regulation of ascospore wall (1->3)-beta-D-glucan biosynthetic process (2)
